CAB39 (Homo sapiens): relations recorded in MSigDB transcription factor motif sets

CAB39 has its expression controlled by BACH1; BACH2; ETS2; GATA1; IL10; JUN; LEF1; MEIS1; NFE2L2; STAT1; TGIF1; VSX1.